Organism: Rattus norvegicus
Source: miEAA, GO Annotations indirect mature

microRNAs (1):
rno-miR-9a-5p

microRNA set: inner cell mass cell proliferation (GO:0001833)
